Set: clathrin adaptor activity
Species: Homo sapiens
Database: Harmonizome dataset GO Molecular Function Annotations 2025
Description: The binding activity of a molecule that brings together clathrin and one or more other molecules, permitting them to function in a coordinated way. (Gene Ontology, GO_0035615)
Link: http://amigo.geneontology.org/amigo/term/GO:0035615
Set type: molecular function
Association: gene-molecular function associations from curated gene annotations
Measurement: association by literature curation

Genes (15):
- STON2 (stonin 2)
- HIP1R (huntingtin interacting protein 1 related)
- AP2M1 (adaptor related protein complex 2 subunit mu 1)
- AP2S1 (adaptor related protein complex 2 subunit sigma 1)
- HIP1 (huntingtin interacting protein 1)
- DAB2 (DAB adaptor protein 2)
- AP1M1 (adaptor related protein complex 1 subunit mu 1)
- AP2A1 (adaptor related protein complex 2 subunit alpha 1)
- AP2A2 (adaptor related protein complex 2 subunit alpha 2)
- LDLRAP1 (low density lipoprotein receptor adaptor protein 1)
- STON1 (stonin 1)
- AP1G1 (adaptor related protein complex 1 subunit gamma 1)
- AP2B1 (adaptor related protein complex 2 subunit beta 1)
- AP1G2 (adaptor related protein complex 1 subunit gamma 2)
- AP1M2 (adaptor related protein complex 1 subunit mu 2)
